Organism: Gallus gallus
Source: Gene Ontology annotations
Aspect: biological process
Evidence codes: IEA electronic annotation

Genes annotated directly (1):
- TCF7L2 (transcription factor 7-like 2 (T-cell specific, HMG-box)): involved in, IEA

GO term: myoblast fate commitment
The process in which the developmental fate of a cell becomes restricted such that it will develop into a myoblast. A myoblast is a mononucleate cell type that, by fusion with other myoblasts, gives rise to the myotubes that eventually develop into skeletal muscle fibers.
Identifier: GO:0048625
Parent terms: is a cell fate commitment; part of myoblast differentiation
